GO term: lipoprotein biosynthetic process
Species: Rattus norvegicus
Database: Gene Ontology annotations
Description: The chemical reactions and pathways resulting in the formation of any conjugated, water-soluble protein in which the covalently attached nonprotein group consists of a lipid or lipids.
Identifier: GO:0042158
Synonyms: lipoprotein anabolism; lipoprotein biosynthesis; lipoprotein formation; lipoprotein synthesis
Parent terms: is a macromolecule biosynthetic process; is a lipoprotein metabolic process
Child terms with annotated genes: protein lipidation (14)
Aspect: biological process
Evidence codes: IEP expression pattern; IMP mutant phenotype; ISO sequence orthology; ISS sequence or structural similarity

Genes annotated directly (3):
- Abca1 (ATP binding cassette subfamily A member 1): acts upstream of or within, ISO | involved in, IMP PMID:14993246; IEP PMID:21554872
- Apoe (apolipoprotein E): acts upstream of or within, ISO | involved in, ISS; ISO
- Ins2 (insulin 2): involved in, ISO

Genes annotated directly: acts upstream of or within, ISO (4):
- Apobec1 (apolipoprotein B mRNA editing enzyme catalytic subunit 1)
- Lcat (lecithin cholesterol acyltransferase)
- Apob (apolipoprotein B)
- Apoa1 (apolipoprotein A1)

Further genes annotated to more specific terms (14):
Alox12b, Glul, Mboat4, Nmt1, Ppm1a, Ppm1b, Selenok, Ugcg, Zdhhc12, Zdhhc15, Zdhhc17, Zdhhc18, Zdhhc2, Zdhhc7
